Organism: Rattus norvegicus
Source: Gene Ontology annotations
Aspect: biological process
Evidence codes: IBA biological aspect of ancestor; IEA electronic annotation; ISO sequence orthology

Genes annotated directly (4):
- Cbr4 (carbonyl reductase 4): involved in, IEA; ISO
- Akr1a1 (aldo-keto reductase family 1 member A1): involved in, IEA; ISO
- Akr1c3 (aldo-keto reductase family 1, member C3): involved in, IBA; ISO
- Akr1c2 (aldo-keto reductase family 1, member C2): involved in, IBA; ISO

Genes annotated directly: involved in, ISO (5):
Akr1b1, Akr1b15, Akr1b10, Akr7a2, Akr1c1

Genes annotated directly: involved in, IBA (5):
Akr1c12l1, Akr1c12, Akr1c13, Akr1c19, Akr1c14

GO term: daunorubicin metabolic process
The chemical reactions and pathways involving daunorubicin, a chemotherapeutic of the anthracycline family that is given as a treatment for some types of cancer.
Identifier: GO:0044597
Parent terms: is a glycoside metabolic process; is a polyketide metabolic process; is a ketone metabolic process
